Organism: Drosophila melanogaster
Source: Alliance of Genome Resources disease annotations
Evidence codes: IEA electronic annotation

Associated genes (2):
- ci (cubitus interruptus): marker via orthology, IEA based on GLI1 (Hsa)
- smo (smoothened): marker via orthology, IEA based on SMO (Hsa)

Disease: gastric papillary adenocarcinoma
A papillary adenocarcinoma that is located in the stomach.
Identifier: DOID:5593
Synonyms: papillary adenocarcinoma of stomach
Parent terms: is a papillary adenocarcinoma; is a gastric adenocarcinoma
